Organism: Sus scrofa
Source: Gene Ontology annotations
Aspect: biological process
Evidence codes: IBA biological aspect of ancestor; IEA electronic annotation

Genes annotated directly (6):
- ERO1B: involved in, IEA
- ERP29: involved in, IBA
- ERO1A: involved in, IEA; IBA
- DNAJC10 (DnaJ heat shock protein family (Hsp40) member C10): involved in, IEA
- DNAJC3 (DnaJ heat shock protein family (Hsp40) member C3): involved in, IBA
- P4HB (prolyl 4-hydroxylase subunit beta): involved in, IEA

GO term: protein folding in endoplasmic reticulum
A protein folding process that takes place in the endoplasmic reticulum (ER). Secreted, plasma membrane and organelle proteins are folded in the ER, assisted by chaperones and foldases (protein disulphide isomerases), and additional factors required for optimal folding (ATP, Ca2+ and an oxidizing environment to allow disulfide bond formation).
Identifier: GO:0034975
Synonyms: oxidative protein folding; protein folding in ER
Parent terms: is a protein folding
